# PD226092

Organism: Homo sapiens
Source: Probes & Drugs

Targets (4):
- THRB (thyroid hormone receptor beta): biochemical pActivity 7.45
- MAPT (microtubule associated protein tau): biochemical pActivity 4.55
- TP53 (tumor protein p53): biochemical pActivity 4.6
- RXFP1 (relaxin family peptide receptor 1): biochemical pActivity 4.85
